Organism: Drosophila melanogaster
Source: Gene Ontology annotations
Aspect: molecular function
Evidence codes: IBA biological aspect of ancestor; IDA direct assay; IMP mutant phenotype; ISS sequence or structural similarity; NAS non-traceable author statement

Genes annotated directly (10):
- BicD (Bicaudal D): enables, IMP (has input spn-F; part of protein transport along microtubule; has input Rab6; part of protein transport along microtubule; has input eEF1gamma) PMID:38264934
- CG32137 (uncharacterized protein): enables, IMP (has input spn-F; part of protein transport along microtubule; has input Rab6; part of protein transport along microtubule; has input eEF1gamma) PMID:38264934
- CG9590 (uncharacterized protein): enables, IDA (has input COPI vesicle coat) PMID:39129673
- cm (carmine): enables, ISS
- Cog3 (Component of oligomeric golgi complex 3): enables, IBA
- g (garnet): enables, ISS
- rb (ruby): enables, ISS
- sau (sauron): enables, IDA (has input COPI vesicle coat) PMID:39129673; ISS; IBA
- Vps29 (Vacuolar protein sorting 29): contributes to, IBA
- Vps35 (Vacuolar protein sorting 35): contributes to, IBA

Complexes and other annotated entities (4):
- Adaptor complex AP-1: enables, NAS PMID:11598180
- Adaptor complex AP-2: enables, NAS PMID:11598180
- Adaptor complex AP-3: enables, NAS PMID:11598180
- BLOC-2 complex: enables, NAS PMID:17156100

Further genes annotated to more specific terms (10):
Afti, AP-1-2beta, AP-1gamma, AP-1mu, AP-1sigma, AP-2alpha, AP-2mu, AP-2sigma, Gga, stnB

GO term: cargo adaptor activity
Binding directly to the structural scaffolding elements of a vesicle coat (such as clathrin or COPII), and bridging the membrane, cargo receptor, and membrane deformation machinery.
Identifier: GO:0140312
Parent terms: is a protein-macromolecule adaptor activity
Child terms with annotated genes: clathrin-cargo adaptor activity (11)
